Gene list: CAFFEINE
Species: Homo sapiens
Database: Harmonizome dataset DGIdb Drug Targets 2026
Description: A trimethylxanthine in which the three methyl groups are located at positions 1, 3, and 7. A purine alkaloid that occurs naturally in tea and coffee. (Chemical Entities of Biological Interest Ontology, CHEBI_27732)
Link: https://dgidb.org/results?searchType=drug&searchTerms=CAFFEINE
Set type: drug
Association: protein-drug associations by data aggregation and curation
Measurement: association by data aggregation

Genes (34):
ACTR3B, OGG1, SHH, TRPC1, MYO9B, CYP2A6, LPAR2, ITPR1, RYR3, CAMK2B, RYR2, ADORA1, CACNA1S, PTGER1, FGF2, GFAP, ADORA2A, GRM1, RYR1, IL2RA, PDE4B, AHR, NOS1, ADORA2B, ADORA3,
TOP1, DRD2, CYP2C9, CYP3A4, CYP2C19, VDR, CYP1A2, CYP2D6, AR
